Organism: Homo sapiens
Source: singleCellBase
Tissue: Colon

Markers, PMID 32747828 (1):
- IL23R (interleukin 23 receptor)

Cell type: Mait cells, Colon
Papers: Single-cell atlas of colonic CD8+ T cells in ulcerative colitis
